MP_ABNORMAL_SUSCEPTIBILITY_TO_RIBOVIRIA_INFECTION
Mus musculus, MSigDB 2026.2.Mm, Mammalian Phenotype Ontology

any anomaly in the likelihood that an organism will develop ill effects from infection with an RNA virus or viroid or from components of or toxins produced by a an RNA virus or viroid

Exact source: MP:0020912

Members (168):
Cd59a, Irf7, Psmb9, Rigi, Arhgef2, Ifi44, Cxcr3, Dpp4, Cabin1, Znfx1, Kctd9, Mbp, Sfn, Ifitm3, Trim29, Ccr5, Nlrp6, Stat2, Socs1, Ifngr1, Alox8, Tnf, Ubl7, Ifnar2, Cd14,
Il1b, Ppp1r14c, Sertad3, Selenok, Padi4, Trim55, Tmprss2, Trim41, Ube2s, Pias1, Oasl1, Stx11, Fgl2, Wfdc1, Il34, Rinl, Cd274, Trim13, Bpifa1, Plp1, Marchf5, Uggt1, Irf4, Trafd1, Polg,
Muc4, Rnaseh2a, Il2, Sftpa1, Otud3, Reg3g, Sftpd, Tlr3, Serpinb9, Lta, Egfr, Ifnar1, Slfn2, Rnf144b, Usp18, Mavs, Igha, Cimap2, Sarm1, Cd8a, Rnasel, Nfkb1, Lsm3, Olah, Ifng,
Ticam1, Ppm1d, Eif2ak2, Nlrp9b, Tmem41b, Lrrc55os, Bsg, Otud1, Socs4, Ptx3, Ifnl3, Kcnj8, Pla2g2d, Xaf1, Gt(ROSA)26Sor, Havcr2, Ace2, Rnf39, Plat, Peli3, Slamf1, Gsdmd, Irf3, Stat1, Dgkz,
Cfb, Ebi3, Trim35, Mxra8, Hcfc2, Usp21, Myd88, Trim40, Ccr2, Ifih1, Cd4, Cgas, Ncr1, Ighm, Trim65, Rnf122, Rab27a, Col1a1, Otud6a, Mmp9, Tlr4, Neurl3, 1700016L21Rik, C3, Cpsf6,
Ccr6, Ptgdr, Klrc1, Fasl, Il36g, Ikbke, Adar, Igdcc4, Dmd, Ifnlr1, Ifit2, Zup1, Sting1, Ifit1, Prf1, Fas, Kdelr1, Tyk2, Kpna4, Ddx60, Ythdf3, Cd70, Ticam2, Serpine1, Lst1,
Relb, Irf8, Sh2d1a, Nlrx1, Dhx58, Setd3, Ddx46, Ceacam1, Ncf1, Flt3, Ccl3, Cd207, Dicer1, Ccr1, Ldlrad3, Atf2, C4b, Unc13d
